Organism: Homo sapiens
Source: ChEA3 tissue library, osteoblast
Content: genes co-expressed with the factor in samples of this tissue

Co-expressed genes (300):
ENTPD5 RAB6A MTF1 VKORC1L1 UBQLN2 PRKAB2 SEC24B SEC24D GPX8 MBTPS2 MAP4K5 GARS1 UTP14C GOLIM4 PPP2R5E SEC24A SEC63 RHBDD1 ATF7 CALU CCDC47 STX2 TMEM263 NEMF USP7
KLHDC10 NDEL1 PRRC1 USO1 KDELR2 PICALM RRBP1 OSBP MTPN UBP1 ROCK1 RNF111 FN1 ARCN1 ZMPSTE24 AADAT RGPD6 ERLEC1 RBAK CDC73 PTP4A1 SLC39A6 YAP1 KLF7 ARFGAP3
TMX3 PAK2 ZNF146 EPRS1 SSR1 BICD1 MED14 ZNF41 TMEM131 TMEM254 ELMOD2 RAB1A ZNF827 EDEM3 TMEM181 KLF6 UFL1 FAM120B ENTPD4 SH3GLB1 NAV1 HSPA5 UBA5 CCNT2 SLAIN2
LRRFIP1P1 RAD17 PPP1R12A ZNF275 ARMCX2 TRMT13 C8orf48 WIPF2 TM9SF3 TFCP2 SLC30A5 TRIP11 SYNJ1 WDR41 MMGT1 VPS37A AKAP11 ZNF155 STT3A KLHL20 RBBP6 LMLN PDIA3 GOLGA2 FKBP14
FAR1 ZDHHC9 ZNF449 GSPT2 ARF6 MOB1B ZFP69B USP47 AMMECR1L CDC16 COG5 ALDH1L2 CHSY1 CEP290 MTMR9 URI1 KMT5B LMAN1 NOMO1 ATRN ZNF25 NLN KMT5A CDC42BPB MBLAC2
LYSMD3 PRDM2 CAV2 GALNT2 MTDH EIF4G3 GALNT4 NPTN BACE1 NARS1 ACTR2 PIK3CB SLC30A9 ARL2BP YTHDF3 MPRIP SMG7 ZNF532 NFYA USP48 SLC35B3 MORC2 DLGAP4 YY2 ZNF569
COL5A1 FUBP3 BCL9 DPY19L1 GPR180 GFPT1 MAGED1 FAM171A1 EXOC5 GNG12 KLHL27 PRKACB FKTN RSPRY1 TSLIG3A ZMYND11 ERLIN2 NCBP2 MAP9 RAB10 PJA2 CLCN3 POFUT1 TMEM260 ZNF596
ASNS RNF6 GPR107 CKAP4 ACVR1 POFUT2 LRRFIP1 RPN2 EXTL2 CCDC110 SOS1 IBTK FBXO11 ZNF217 SRPRA C11orf24 ASAH2 UGGT2 FAM120A ADAM9 PPP3CB TXNDC5 WDR44 ZNF770 TMEM267
CMPK1 POLR3B RPRD2 PIAS3 YME1L1 MINDY2 FERMT2 GIT2 ZFP69 DDAH1 AP1G1 OCRL AMMECR1 SIDT2 FOXJ2 FHIP2A YWHAG C5orf24 ZDHHC21 PDPK1 GOLGA1 ANO6 CPEB2 ELP1 WAC
PGM3 SLC35E1 FRG1BP TMEM167B CCDC186 COPB2 SH3RF1 RAB2A BMPR2 TMED7 ANO10 GOLGA5 HSPA13 NAP1L3 FAM3C ZC3H7A CBLL1 BBS7 SYVN1 SHOC2 RCN1 OXSR1 TENT4B GOLT1B KDELR3
OTUD4 TXNDC15 CUX1 RAB5A BTBD7 XXBAC-B562F10.11 ANKRD11 GTF2A1 MPHOSPH10 SGCB JKAMP IKZF4 EVL RHOB DPY19L3 FAM220A AC068279.3 ITGB1 RAD50 RAB18 SS18L1 ENDOD1 HSP90B1 AIDA SYPL1
EHD2 UBE2Q1 CREB3L2 PAFAH1B1 TERF2IP SEC16A ZBTB21 TFG EMC1 KIF5B SCFD1 PABIR1 EXD2 STK39 DNM1L MSANTD3-TMEFF1 SGTB CAPRIN2 TRMT1L PTPN21 ITGAV ARL1 MTMR2 GLT8D1 CNOT4

Transcription factor: JRKL (JRK like)
